# codon

Organism: Homo sapiens
Source: Harmonizome dataset GeneRIF Biological Term Annotations
Set type: biological term
Association: gene-biological term associations from literature-supported statements describing functions of genes
Measurement: association by literature curation

Genes (476):
AAAS, ABCA3, ABCB1, ABCC8, ACAT1, ACP1, ACTA1, ACVRL1, ADAMTS13, ADAMTS6, ADH1C, ADIPOQ, ADRA2B, ADRB1, ADRB2, ADRB3, AGL, AGR2, AHRR, ALB, ALDH3A2, ALPL, ANO1, AP1S2, APC,
APC2, APEX1, APOA1, APOA4, APOB, APOE, APOH, APP, AR, ARNT, ATM, ATXN8OS, BAG1, BCL2, BDNF, BLM, BRAF, BRCA1, BRCA2, BSCL2, BTG2, C1QA, C1QB, C1R, C3,
C5, CACNA1A, CARTPT, CASR, CAT, CAV3, CBS, CCND1, CCND3, CCR5, CD14, CD320, CDH1, CDK4, CDKN1A, CDKN1B, CDKN2A, CFP, CFTR, CHEK2, CHM, CLCN1, CLCN5, CLN3, CNTNAP2,
COL1A2, COL2A1, COMT, COX10, COX7B2, CPT2, CRBN, CREBBP, CRYAA, CRYBB1, CTNNB1, CTSA, CTSC, CTSK, CUL7, CXCL12, CYB5R3, CYLD, CYP11B1, CYP17A1, CYP19A1, CYP1A1, CYP1B1, CYP21A2, CYP2A13,
CYP46A1, CYP7B1, CYYR1, DCC, DCLRE1C, DCX, DMD, DOCK8, DPYD, DRD1, DRD2, DRD4, DSG1, DSG4, DSPP, DYSF, EDA, EDN1, EGFR, EIF1, EIF1AX, EIF2AK3, EIF2S1, EIF3A, EIF4G2,
EIF5, ELK1, ENAM, EPHX1, ERBB2, ERCC1, ERCC2, ERCC4, ERCC5, ERCC6, ESR1, ESR2, ETF1, EXT1, EYS, EZH2, F10, F7, F8, FABP2, FBN1, FCAR, FDFT1, FERMT3, FGA,
FGB, FGD1, FGF14, FGF2, FGFR3, FGFR4, FGG, FKBP10, FKRP, FMO3, FNDC5, FOXC2, FOXL2, FRMD7, G6PC1, G6PD, GATA1, GATM, GBA1, GCK, GDAP1, GDF15, GFAP, GHR, GHRHR,
GJA1, GJB2, GLA, GLB1, GLDC, GLI3, GNAS, GNAT2, GNMT, GP1BA, GP1BB, GPC3, GPR143, GPX1, GRIA4, GRN, GSTM1, GSTP1, GSTT1, GUCY2D, H3-3A, HBA1, HBA2, HBB, HBD,
HBG2, HCK, HEXA, HEXB, HLA-A, HLA-B, HLA-C, HLA-DPA1, HLA-DPB1, HLA-DQA1, HLA-DQB1, HLA-DRB1, HLA-G, HMGCL, HMHB1, HNF1A, HPRT1, HR, HRAS, HSD17B10, HSD3B1, HTN3, ICAM1, IDH1, IDH2,
IDS, IFITM5, IKBKG, IL12RB1, IL17RD, IL1RN, IL7, INHA, INSR, IRAG1, IRF6, IRS1, IRS2, ITGA2B, ITGB2, ITM2B, JAK2, KCNH2, KCNQ1, KCTD7, KDM5C, KEL, KIR3DS1, KIT, KMT5A,
KRAS, KRT10, LAMA3, LAMB3, LAMC2, LDLR, LEMD3, LHX3, LIPG, LIPH, LMAN1, LMNA, LPL, LRRC26, LTBP1, MAPT, MBL1P, MBL2, MC1R, MC4R, MDFIC, MDM2, MECP2, MEN1, MERTK,
MGMT, MICA, MID1, MIF, MIP, MIR34B, MIR34C, MIR502, MLC1, MLH1, MMP3, MPZ, MSH2, MSX1, MSX2, MT-ATP6, MT-CO1, MT-CO3, MT-TM, MTHFR, MTM1, MTMR2, MYBPC3, MYC, MYCN,
MYOC, NARF, NAT2, NDE1, NDP, NDUFS1, NF1, NFE4, NFKB1, NLRP7, NOS1, NOTCH3, NPHP1, NPHS2, NPTXR, NQO1, NR0B1, NR1H4, NR1I2, NRAS, NUDT1, OGG1, OPA1, OPRM1, OTX2,
PAH, PANK2, PAX9, PDF, PEG10, PEX1, PFKP, PIK3CA, PIK3R1, PITX2, PMP22, POLG, POLR1G, PON1, POU1F1, POU5F1, PPARG, PPP1R3A, PPT1, PRF1, PRKCG, PRND, PRNP, PROC, PROS1,
PRPH2, PRPS1L1, PSEN1, PSMA3, PSMB9, PTBP1, PTEN, PTGS1, PTHLH, PTPN22, PYGM, R3HCC1, RAB7A, RASSF1, RELA, RET, RHBDF2, RNASEL, RPS17, RPS23, RPS3, RS1, RUNX1, RUNX2, RUVBL2,
SATB1, SCN4A, SCN9A, SCNN1B, SDHB, SDHD, SELE, SERPINA12, SERPINA7, SERPINE1, SERPINF1, SERPINF2, SERPING1, SF3B1, SGCE, SHBG, SLC14A2, SLC22A5, SLC25A4, SLC26A4, SLC39A4, SLC3A1, SLC7A9, SMAD2, SMAD4,
SOAT1, SOD1, SOD2, SP1, SPINK1, SPR, SPTBN2, SRC, SRD5A2, STK11, STX11, SULT1A1, TACSTD2, TAP1, TAP2, TARDBP, TAT, TCN1, TCOF1, TDH, TEAD3, TEAD4, TECTA, TERT, TG,
TGFB1, TGFBI, THRB, TLR2, TLR4, TLR5, TNF, TNFRSF11B, TNFSF10, TNFSF13, TP53, TPM3, TPMT, TPP1, TPP2, TRA, TRAPPC2, TRBV20-1, TRIM37, TRPS1, TRPV6, TSC2, TSHR, TSPY1, TTBK2,
TTR, TXNRD3, TYMP, U2AF1, UBE2A, UGT1A1, UGT1A10, UGT2B10, UGT2B17, UMOD, UPF1, UPF2, UPF3B, UROS, VDR, VEGFA, VHL, VWF, WT1, XPA, XPC, XRCC1, XRCC3, XRCC4, ZFHX3,
ZMPSTE24
